# Base-Excision Repair, AP Site Formation

Organism: Homo sapiens
Source: Harmonizome dataset Reactome Pathways 2024
Set type: pathway
Association: protein-pathway associations from curated pathways
Measurement: association by literature curation

The formation of an AP site, a deoxyribose sugar with a missing base, by DNA glycosylase which recognizes an altered base in DNA and catalyzes its hydrolytic removal. This sugar phosphate is the substrate recognized by the AP endonuclease, which cuts the DNA phosphodiester backbone at the 5' side of the altered site to leave a gap which is subsequently repaired. (Gene Ontology, GO_0006285)

Genes (43):
H2BC11, H2BC9, TERF2IP, MBD4, H2AC7, H2BC5, TINF2, H2BC4, H2AJ, TERF1, H2BC17, NEIL3, TERF2, NEIL2, H2BC14, H2AC6, H2BC3, H2AX, H2BC15, H2BC26, H2BC12L, SMUG1, H3-4, H4C1, MPG,
UNG, NEIL1, H2AB1, ACD, H2AC14, H2AZ2, MUTYH, TDG, H2AC18, POT1, H2BC21, H2AC4, H2BC1, OGG1, H2BC12, H2BC13, NTHL1, H2AC20

Link: https://reactome.org/PathwayBrowser/#/R-HSA-73929
